# protein import into peroxisome matrix

Organism: Xenopus laevis
Source: Gene Ontology annotations
Aspect: biological process
Evidence codes: IEA electronic annotation

The import of proteins into the peroxisomal matrix. A peroxisome targeting signal (PTS) binds to a soluble receptor protein in the cytosol, and the resulting complex then binds to a receptor protein in the peroxisome membrane and is imported. The cargo protein is then released into the peroxisome matrix.

Genes annotated directly: acts upstream of or within, IEA (6):
pex2.L, pex10.L, pex10.S, lonp2.L, pex12.S, pex12.L

Further genes annotated to more specific terms (4):
- pex14.L (peroxisomal biogenesis factor 14 L homeolog)
- pex14.S (peroxisomal biogenesis factor 14 S homeolog)
- pex13.L (peroxisomal biogenesis factor 13 L homeolog)
- pex5.S (peroxisomal biogenesis factor 5 S homeolog)

Identifier: GO:0016558
Synonyms: peroxisome matrix protein import; protein transport to peroxisome matrix
Parent terms: is a peroxisomal membrane transport; is a protein transmembrane import into intracellular organelle; is a protein localization to peroxisome; is a establishment of protein localization to peroxisome
Child terms with annotated genes: protein import into peroxisome matrix, docking (3); protein import into peroxisome matrix, translocation (1); protein import into peroxisome matrix, receptor recycling (2); protein import into peroxisome matrix, substrate release (1)
